Clostridium difficile
Homo sapiens, Enrichr library Rare Diseases GeneRIF ARCHS4 Predictions

Set type: genes associated with a disease
Resource: https://www.ncbi.nlm.nih.gov/gene/about-generif

Genes (200):
STK40, TEP1, TMBIM1, TLR2, ADGRE5, PICALM, OGFRL1, CHPF2, CHST15, STXBP2, MAP2K3, TLN1, TYK2, BCL3, CSF2RB, PBX2, ACTR2, TRAPPC14, TAP1, SH3BP5L, KLF13, ADAM8, HLA-A, ITGAM, LILRA6,
SEPTIN9, NBEAL2, ATXN7L3, MGAT1, LYN, HELZ2, TNIP1, RXRA, SIGLEC9, LRRC25, FGR, IL17RA, MYO9B, GMIP, VSIR, FLII, TNFRSF14, ARRB2, KDM6B, PRKCD, TRIM25, PPP1R18, NFAM1, ABTB1, COTL1,
MYO1F, SIGLEC5, TNFRSF1B, RARA, NCF2, MVP, RELB, LIMK2, FMNL1, AQP9, WAS, AP5B1, CSK, THEMIS2, CAPZB, RAB5C, CCR1, CFP, MAPKAPK2, TMEM127, LAMP1, PTPRJ, ZC3H12A, HLA-B, WDR1,
EHD1, ELF4, B4GALT5, DNM2, SMAP2, EHBP1L1, TYMP, CEACAM3, GRINA, BCL6, RHOG, RNF19B, P2RY13, TCIRG1, GLT1D1, LILRB3, LASP1, GPSM3, NFKB2, XPO6, IL4R, PTAFR, AC018755.18, LRP10, LILRB2,
DYSF, NUCB1, PLEKHO2, STX11, LITAF, ARHGAP30, OSCAR, NCF1B, CHMP4B, ZDHHC5, ISY1-RAB43, SECTM1, TLR8, CTDSP1, GAK, RAPGEF1, ALOX5, MXD1, MSN, TGFB1, SLC6A6, NCF1, STAT6, HCK, N4BP1,
MAP3K3, HLA-E, ANXA11, NAMPT, OGFR, MAN2B1, GRK2, MPEG1, TFE3, PPP1R9B, RPS6KA1, ADGRG3, VASP, HK3, TLR4, IGF2R, LCP1, ARAP1, MYH9, IL6R, RAB35, GRN, ITGAX, SUN2, SIRPB1,
ZYX, IFNGR2, GRK6, CYTH1, C5AR1, UNC93B1, TGOLN2, SPI1, ARHGAP27, FURIN, SIRPA, PLBD1, SBNO2, FPR2, IL13RA1, TNFRSF10C, DENND5A, GNAI2, PIK3R5, ARHGEF2, FBRS, R3HDM4, TNFRSF1A, PHC2, WIPF1,
EFHD2, CTSS, CEBPB, MCL1, PNPLA6, NADK, SDF4, KHNYN, ELL, ZNF710, NOD2, ARHGEF11, UPF1, TREM1, SH3BP1, PACSIN2, PILRA, TNFAIP2, FOSL2, RNF149, TRAPPC10, TBC1D2B, ZDHHC18, APOBR, ACSL1
